# LINC01276

Organism: Homo sapiens
Source: Enrichr library lncHUB lncRNA Co-Expression
Set type: genes whose expression correlates most with the named gene across public RNA-seq samples
Resource: https://amp.pharm.mssm.edu/lnchub/

Genes (100):
ALMS1, AMER1, ANKRD36, ARNT, BCL9, CDR1, CHD1L, DIP2C-AS1, DSPP, ELF5, ELOA2, ELOA3BP, ELOA3DP, ELOA3P, FIGN, FIRRM, FOXP4, FOXS1, GABPB2, GATAD2B, GDAP2, GJA9, GLI1, H2BC18, HIVEP1,
IQGAP3, KANK4, KATNA1, KLF8, LATS1, LENEP, LHFPL5, MTRNR2L1, NBPF11, NBPF12, NBPF19, NBPF26, NFIB, NUTM2A, NUTM2B, OR1E1, OR1E2, OR2AE1, OTUD7B, PCNT, PHF3, POGZ, POLH, PPIL4, PRICKLE1,
PRRC2C, PRSS37, PYGM, ROPN1, SLC5A6, SNTG2, SPATA31G1, SUMO4, TAB2, TAS2R3, TAS2R39, TASOR2, TDRD12, TRHR, UBR2, USP17L10, USP17L11, USP17L12, USP17L13, USP17L15, USP17L17, USP17L18, USP17L19, USP17L2, USP17L20,
USP17L21, USP17L22, USP17L23, USP17L24, USP17L25, USP17L26, USP17L27, USP17L28, USP17L29, USP17L30, USP17L5, USP17L7, USP6NL, VPS45, XPO5, XRCC2, ZNF235, ZNF318, ZNF527, ZNF570, ZNF571, ZNF573, ZNF782, ZNF793, ZNF875
